Set: morphogenesis of a polarized epithelium (GO:0001738)
Species: Drosophila melanogaster
Database: FlyEnrichr library GO Biological Process GeneRIF Predicted zscore
Set type: genes predicted for the term from their co-expression with genes already linked to it

Genes (14):
Akt, cnk, Ge-1, Kat60, Map205, Pak3, pds5, rod, Rok, SMC1, Spc105R, Src42A, Sym, Vang
